# TG(14:1(9Z)/22:0/20:3n6)

Organism: Homo sapiens
Source: Harmonizome dataset HMDB Metabolites of Enzymes
Set type: metabolite
Association: protein-metabolite associations by manual literature curation
Measurement: association by literature curation

Genes (34):
- APOA1 (apolipoprotein A1)
- APOA4 (apolipoprotein A4)
- APOA5 (apolipoprotein A5)
- APOB (apolipoprotein B)
- APOC3 (apolipoprotein C3)
- APOE (apolipoprotein E)
- CD36 (CD36 molecule (CD36 blood group))
- CEL (carboxyl ester lipase)
- CES1 (carboxylesterase 1)
- CETP (cholesteryl ester transfer protein)
- CPT1A (carnitine palmitoyltransferase 1A)
- CPT1B (carnitine palmitoyltransferase 1B)
- CPT2 (carnitine palmitoyltransferase 2)
- DGAT1 (diacylglycerol O-acyltransferase 1)
- DGAT2 (diacylglycerol O-acyltransferase 2)
- LIPA (lipase A, lysosomal acid type)
- LIPC (lipase C, hepatic type)
- LIPE (lipase E, hormone sensitive type)
- LIPF (lipase F, gastric type)
- LIPG (lipase G, endothelial type)
- LPL (lipoprotein lipase)
- MGLL (monoglyceride lipase)
- MOGAT1 (monoacylglycerol O-acyltransferase 1)
- MOGAT2 (monoacylglycerol O-acyltransferase 2)
- MOGAT3 (monoacylglycerol O-acyltransferase 3)
- MTTP (microsomal triglyceride transfer protein)
- P4HB (prolyl 4-hydroxylase subunit beta)
- PLB1 (phospholipase B1)
- PNLIP (pancreatic lipase)
- PNLIPRP1 (pancreatic lipase related protein 1)
- PNLIPRP2 (pancreatic lipase related protein 2 (gene/pseudogene))
- PNPLA3 (patatin like domain 3, 1-acylglycerol-3-phosphate O-acyltransferase)
- PNPLA4 (patatin like domain 4, phospholipase and triacylglycerol lipase)
- SLC27A1 (solute carrier family 27 member 1)

Link: http://www.hmdb.ca/metabolites/HMDB47850
